Organism: Mus musculus
Source: MSigDB 2026.2.Mm, GO biological process

Members (23):
Adar, Bcdin3d, Dnd1, Elavl1, Elob, Elobl, Eloc, Eri1, Eri2, Eri3, Fmr1, Hnf1a, Il6, Lin28a, Lin28b, Mecp2, Mir361, Stat3, Tent2, Trp53, Zc3h10, Zmpste24, Zswim8

Set: GOBP_NEGATIVE_REGULATION_OF_GENE_SILENCING_BY_REGULATORY_NCRNA
negative regulation of gene silencing by regulatory ncRNA
Exact source: GO:0060967
